kinase binding
Xenopus laevis, Gene Ontology annotations

Binding to a kinase, any enzyme that catalyzes the transfer of a phosphate group.

Identifier: GO:0019900
Parent terms: is a enzyme binding
Child terms with annotated genes: protein kinase binding (60)
Aspect: molecular function
Evidence codes: IEA electronic annotation; IPI physical interaction

Genes annotated directly (3):
- map3k10.L (mitogen-activated protein kinase kinase kinase 10 L homeolog): enables, IPI with pak1.S PMID:12753919
- topbp1.L (DNA topoisomerase II binding protein 1 L homeolog): enables, IPI with atr.L PMID:16530042
- pak1.S (p21 protein (Cdc42/Rac)-activated kinase 1 S homeolog): enables, IPI with map3k10.L PMID:12753919

Genes annotated directly: enables, IEA (11):
- dlg4.S (discs, large homolog 4 S homeolog)
- cdkn2d.L (cyclin-dependent kinase inhibitor 2D L homeolog)
- dlg1.S (discs, large homolog 1 S homeolog)
- jakmip3.L (Janus kinase and microtubule interacting protein 3 L homeolog)
- cdkn2d.S (cyclin-dependent kinase inhibitor 2D S homeolog)
- dlg1.L (discs, large homolog 1 L homeolog)
- jakmip1.L (janus kinase and microtubule interacting protein 1 L homeolog)
- jakmip2.S (janus kinase and microtubule interacting protein 2 S homeolog)
- dlg3.L (discs, large homolog 3 L homeolog)
- jakmip2.L (janus kinase and microtubule interacting protein 2 L homeolog)
- jakmip3.S (Janus kinase and microtubule interacting protein 3 S homeolog)

Further genes annotated to more specific terms (60):
ankrd2.L, ube2d4.L, artn.L, kif11.S, nek9.L, spdyc.S, stat3.2.L, artn.S, spdya.L, gdnf.L, dusp22a.L, ccny.S, mtus1.L, ccny.L, alkal1.L, arpp19.L, dok7.L, fbxo7.S, dok7.S, ppp1r12a.S, cnppd1.L, rnf138.S, nr3c1.S, map3k7.L, mef2a.L,
dusp22.L, dnaja3.S, fbxo7.L, alkal2.L, alkal2.S, rb1cc1.S, cdc42.L, ccnyl1.L, stat3.L, rb1cc1.L, cdc37.S, nr3c1.L, ppp1r12c.L, cdc42.S, incenp.S, tpr.S, ppp1r12c.S, dnaja3.L, mst1.S, ppp1r12b.L, ccnyl1.S, ankrd2.S, map3k7.S, dusp22.S, gdnf.S,
spdyc.L, birc5l.S, plk1.S, trap1.S, incenp.L, ppp1r12a.L, foxo3.L, ensa.S, ccnd2.S, trap1.L
